heritable
Homo sapiens, Harmonizome dataset GeneRIF Biological Term Annotations

Set type: biological term
Association: gene-biological term associations from literature-supported statements describing functions of genes
Measurement: association by literature curation

Genes (59):
- BMPR2 (bone morphogenetic protein receptor type 2)
- SCD (stearoyl-CoA desaturase)
- FGG (fibrinogen gamma chain)
- LMNA (lamin A/C)
- MAOA (monoamine oxidase A)
- ACVRL1 (activin A receptor like type 1)
- EDN1 (endothelin 1)
- MYBPC3 (myosin binding protein C3)
- IL7R (interleukin 7 receptor)
- IGF2 (insulin like growth factor 2)
- CATSPER1 (cation channel sperm associated 1)
- FGB (fibrinogen beta chain)
- SLC6A3 (solute carrier family 6 member 3)
- HLA-C (major histocompatibility complex, class I, C)
- VDR (vitamin D receptor)
- MAPT (microtubule associated protein tau)
- NPY (neuropeptide Y)
- BRAP (BRCA1 associated protein)
- APOC1 (apolipoprotein C1)
- COMP (cartilage oligomeric matrix protein)
- FGA (fibrinogen alpha chain)
- IDS (iduronate 2-sulfatase)
- CNTNAP2 (contactin associated protein 2)
- RARRES2 (retinoic acid receptor responder 2)
- SCN5A (sodium voltage-gated channel alpha subunit 5)
- BAALC (BAALC binder of MAP3K1 and KLF4)
- CYP11B1 (cytochrome P450 family 11 subfamily B member 1)
- SLC6A2 (solute carrier family 6 member 2)
- VSX1 (visual system homeobox 1)
- PLCG1 (phospholipase C gamma 1)
- RETN (resistin)
- CHGB (chromogranin B)
- CADM1 (cell adhesion molecule 1)
- DRD1 (dopamine receptor D1)
- ERBB2 (erb-b2 receptor tyrosine kinase 2)
- DAPK1 (death associated protein kinase 1)
- PCSK9 (proprotein convertase subtilisin/kexin type 9)
- GCH1 (GTP cyclohydrolase 1)
- HLA-DRA (major histocompatibility complex, class II, DR alpha)
- CDK4 (cyclin dependent kinase 4)
- ALPL (alkaline phosphatase, biomineralization associated)
- HP (haptoglobin)
- HCN4 (hyperpolarization activated cyclic nucleotide gated potassium channel 4)
- DROSHA (drosha ribonuclease III)
- CHGA (chromogranin A)
- ADIPOQ (adiponectin, C1Q and collagen domain containing)
- RB1 (RB transcriptional corepressor 1)
- PYY (peptide YY)
- IL2RA (interleukin 2 receptor subunit alpha)
- ALK (ALK receptor tyrosine kinase)
- SGCD (sarcoglycan delta)
- CRP (C-reactive protein)
- SLC6A4 (solute carrier family 6 member 4)
- KIR2DL1 (killer cell immunoglobulin like receptor, two Ig domains and long cytoplasmic tail 1)
- ABCG8 (ATP binding cassette subfamily G member 8)
- ADCY7 (adenylate cyclase 7)
- ARHGDIA (Rho GDP dissociation inhibitor alpha)
- TNF (tumor necrosis factor)
- F9 (coagulation factor IX)
